Organism: Homo sapiens
Source: Harmonizome dataset PFOCR Pathway Figure Associations 2023
Set type: pathway

Genes (8):
- ACAP1 (ArfGAP with coiled-coil, ankyrin repeat and PH domains 1)
- BAD (BCL2 associated agonist of cell death)
- GSK3B (glycogen synthase kinase 3 beta)
- MDM2 (MDM2 proto-oncogene)
- MTOR (mechanistic target of rapamycin kinase)
- PAK1 (p21 (RAC1) activated kinase 1)
- SKP2 (S-phase kinase associated protein 2)
- TSC2 (TSC complex subunit 2)

Set: PMC3077544__F2
Akt regulates numerous biological functions by phosphorylating distinct protein substrates (Pathway Figure Optical Character Recognition, )
Study: PMC3077544
Link: https://pfocr.wikipathways.org/figures/PMC3077544__F2.html
